Organism: Homo sapiens
Source: MSigDB 2026.2.Hs, Human Phenotype Ontology

Members (279):
YWHAG, WDR26, KCNC2, KCNB1, LAMA2, ALDH7A1, MSL2, NEXMIF, ALDH4A1, PPP3CA, RAI1, GNB2, FBXL4, EZH2, SMPD1, NFKB2, HTT, STRADA, GOSR2, NHLRC1, DHFR, ALDH5A1, AGO1, POGZ, VPS35L,
UNC93B1, PEX1, TMEM63B, EPM2A, SLC6A11, TUBB2B, ZBTB18, SUPT16H, GATAD2B, FAM177A1, LRRC7, SPTAN1, CDK13, GAMT, FIG4, GRIN2B, GJA8, SON, FDXR, TRAF3, ECM1, LAMB1, TLR3, CACNA1D, RNU4ATAC,
UBE3A, PNKP, MICAL1, GRIN2A, CASK, MECP2, CDH2, PLPBP, GRM7, TUBB3, KIF4A, PRMT7, CIC, ARX, CLCN2, KDM6B, CASR, CNKSR2, MTHFR, SCN8A, CACNA1E, PPP2R5C, CUX2, GABRD, TBC1D24,
DARS2, GRIK2, EEF1A2, PIGP, PRRT2, GLUD1, EHMT1, PPP2CA, ADGRG1, MEGF8, SIK1, RNU2-2, NBEA, CPA6, CAPRIN1, APC2, RERE, PPFIA3, SLC35A3, NUBPL, SZT2, DEPDC5, DNM1L, GLUL, CNTNAP2,
ADNP, FGF13, CILK1, GPAA1, NGLY1, RORB, OTUD7A, BCKDK, RFX7, GNB1, KCNT1, DHDDS, CEP85L, PIGQ, CAMK2A, FGFR3, KCNQ2, ATXN10, GAL, GABRG2, TBK1, ARID2, SATB2, COL3A1, CSTB,
HID1, KCNQ3, TRMT10A, KPTN, MDGA2, ADGRV1, SCN3A, MYT1L, JRK, SCN1A, PGAP1, NPRL2, CLPB, ZEB2, VPS11, RNU12, KMT2D, ITPR1, NPRL3, KCNQ5, MTOR, ATP6V0C, NEUROD2, OPHN1, PTPMT1,
ATP6V1B2, SCN1B, DPM1, HCN1, CDKL5, GABRB3, KCNMA1, PIGA, TGFB1, PPOX, KCNT2, RHOBTB2, EEFSEC, DOCK7, CRIPT, TUBA1A, PIGM, CPLX1, WWOX, LAMC3, TCP1, GABRA3, AFG2A, GDI1, GJA5,
PHGDH, PAK3, DMXL2, GJC2, ARHGEF9, AFF3, CRELD1, BAIAP2, GRIN1, STX1B, PIGT, GPT2, HNRNPU, PAFAH1B1, BRAT1, SLC31A1, TANGO2, GNAI1, DYRK1A, CACNA1H, SETD1B, SLC12A5, ASAH1, ADPRS, PGAP2,
LGI4, CHD2, PLCB1, ALMS1, NTRK2, FZR1, HNRNPC, TRIM8, HNRNPK, NUS1, SLC6A1, DPM3, CLCN4, CNTN2, ACSF3, CACNA2D1, SYNGAP1, FAR1, EIF4A2, RNU5B-1, KLHL20, DNM1, KCNH5, LGI1, UNC13A,
SLC2A1, MAST3, TSC2, COQ4, PCDH19, ZFX, ZFHX3, KDM6A, SMARCA2, ATP1A3, AFG2B, PNPLA8, AP2M1, MACF1, STXBP1, SLC25A22, CAMK2B, PPFIBP1, ATP6V0A1, WAC, CACNB4, SPOUT1, NADK2, TICAM1, SATB1,
SLC32A1, NEDD4L, IFT140, LRP5, ATAD3A, GABRA1, CACNA1A, SCN2A, FBXO28, FMN2, UGGT1, GABBR2, ZNFX1, PUM1, TRPM3, CLN8, DOT1L, UBR5, RELN, SCN9A, KCNA1, EFHC1, HIVEP2, GTF3C3, SRPX2,
GNAO1, TSC1, NSD1, MAPK10

Set: HP_DIALEPTIC_SEIZURE
Dialeptic seizure. A dialeptic seizure is a type of seizure characterized predominantly by reduced responsiveness or awareness and with subsequent at least partial amnesia of the event. [PMID:9738682]
Exact source: HP:0011146
